# PMC2924379__F2

Organism: Homo sapiens
Source: Harmonizome dataset PFOCR Pathway Figure Associations 2023
Set type: pathway

Examination of Apoptosis Signaling in Pancreatic Cancer by Computational Signal Transduction Analysis (Pathway Figure Optical Character Recognition, )

Genes (17):
- CASP8 (caspase 8)
- CASP3 (caspase 3)
- NAIP (NLR family apoptosis inhibitory protein)
- FAS (Fas cell surface death receptor)
- DIABLO (diablo IAP-binding mitochondrial protein)
- HTRA2 (HtrA serine peptidase 2)
- TRADD (TNFRSF1A associated via death domain)
- TRAF6 (TNF receptor associated factor 6)
- BID (BH3 interacting domain death agonist)
- BAX (BCL2 associated X, apoptosis regulator)
- FADD (Fas associated via death domain)
- XIAP (X-linked inhibitor of apoptosis)
- HRK (harakiri, BCL2 interacting protein)
- BAD (BCL2 associated agonist of cell death)
- BOK (BCL2 family apoptosis regulator BOK)
- BIK (BCL2 interacting killer)
- ENDOG (endonuclease G)

Study: PMC2924379
Link: https://pfocr.wikipathways.org/figures/PMC2924379__F2.html
